Cul2
Mus musculus, miEAA, NPInter mature

microRNAs (6):
- mmu-miR-144-3p
- mmu-miR-7670-3p
- mmu-miR-128-3p
- mmu-miR-7061-3p
- mmu-miR-382-5p
- mmu-miR-6539
